GO term: poly(U)-specific exoribonuclease activity, producing 3' uridine cyclic phosphate ends
Species: Homo sapiens
Database: Gene Ontology annotations
Description: Catalysis of the reaction: a 3'-end uridylyl-uridine-RNA = a 3'-end 2',3'-cyclophospho-uridine-RNA + uridine.
Identifier: GO:1990838
Parent terms: is a 3'-5'-RNA exonuclease activity
Aspect: molecular function
Evidence codes: IBA biological aspect of ancestor; IDA direct assay; IEA electronic annotation

Genes annotated directly (1):
- USB1 (U6 snRNA biogenesis phosphodiesterase 1): enables, IDA PMID:23022480; IDA PMID:23190533; IDA PMID:26213367; IDA PMID:28887445; 3 more
